hsa-miR-6785-3p
Homo sapiens, Enrichr library miRTarBase 2017

Set type: experimentally supported targets of a microRNA
Resource: http://mirtarbase.mbc.nctu.edu.tw/

Genes (10):
ABCA10, ANAPC2, CAVIN1, CTC1, NCKIPSD, NPRL3, SCN1B, SLFN12, VAV3, ZNF426
